Compound: Ethanolamine
Species: Homo sapiens
Database: DSigDB
Evidence: PubChem bioassay activity

Targets (2):
- CYP19A1 (cytochrome P450 family 19 subfamily A member 1): Potency 61.1306 uM
- ESR1 (estrogen receptor 1): Potency 12.5893 uM
